Organism: Homo sapiens
Source: Enrichr library GO Biological Process 2026
Set type: genes annotated to a Gene Ontology biological process
Resource: http://www.geneontology.org/

Genes (9):
- BLM (BLM RecQ like helicase)
- EME1 (essential meiotic structure-specific endonuclease 1)
- EME2 (essential meiotic structure-specific endonuclease subunit 2)
- GEN1 (GEN1 structure-specific endonuclease)
- MUS81 (MUS81 structure-specific endonuclease subunit)
- RMI1 (RecQ mediated genome instability 1)
- RMI2 (RecQ mediated genome instability 2)
- TOP3A (DNA topoisomerase III alpha)
- XRCC3 (X-ray repair cross complementing 3)

Gene list: Resolution of DNA Recombination Intermediates (GO:0071139)
